Structure: M.vlap
Species: Caenorhabditis elegans
Database: WormBase anatomy annotations
Description: Post-embryonic cell of pedigree M.vlap.
Identifier: WBbt:0007181
Parent terms: is a post-embryonic cell; is a VLL muscle; is a body wall muscle cell from M lineage

Genes expressed here (3):
- fozi-1 (Formin-homology and zinc finger domains protein 1): WBPaper00028855
- unc-130 (Forkhead box protein unc-130): WBPaper00053366
- hlh-8 (Twist-related protein): WBPaper00003174
